Set: MITOCHONDRIAL SMALL RIBOSOMAL SUBUNIT
Species: Homo sapiens
Database: Enrichr library COMPARTMENTS Curated 2025
Set type: proteins located in a subcellular compartment
Resource: https://compartments.jensenlab.org/Search

Genes (30):
- DLGAP3 (DLG associated protein 3)
- MRPS16 (mitochondrial ribosomal protein S16)
- MRPS14 (mitochondrial ribosomal protein S14)
- MRPS34 (mitochondrial ribosomal protein S34)
- MRPS5 (mitochondrial ribosomal protein S5)
- MRPS21 (mitochondrial ribosomal protein S21)
- MRPS27 (mitochondrial ribosomal protein S27)
- MRPS7 (mitochondrial ribosomal protein S7)
- MRPS17 (mitochondrial ribosomal protein S17)
- MRPS26 (mitochondrial ribosomal protein S26)
- MRPS6 (mitochondrial ribosomal protein S6)
- MRPL42 (mitochondrial ribosomal protein L42)
- MRPS31 (mitochondrial ribosomal protein S31)
- MRPS9 (mitochondrial ribosomal protein S9)
- MRPS22 (mitochondrial ribosomal protein S22)
- CHCHD1 (coiled-coil-helix-coiled-coil-helix domain containing 1)
- MRPS18A (mitochondrial ribosomal protein S18A)
- MRPS2 (mitochondrial ribosomal protein S2)
- MRPS25 (mitochondrial ribosomal protein S25)
- MRPS18C (mitochondrial ribosomal protein S18C)
- MRPS10 (mitochondrial ribosomal protein S10)
- MRPS35 (mitochondrial ribosomal protein S35)
- MRPS15 (mitochondrial ribosomal protein S15)
- AURKAIP1 (aurora kinase A interacting protein 1)
- MRPS11 (mitochondrial ribosomal protein S11)
- MRPS23 (mitochondrial ribosomal protein S23)
- MRPS33 (mitochondrial ribosomal protein S33)
- MRPS24 (mitochondrial ribosomal protein S24)
- MRPS18B (mitochondrial ribosomal protein S18B)
- PTCD3 (pentatricopeptide repeat domain 3)
